Organism: Homo sapiens
Source: DSigDB
Evidence: PubChem bioassay activity

Targets (2):
- STK33 (serine/threonine kinase 33)
- TDP1 (tyrosyl-DNA phosphodiesterase 1): Potency 0.335 uM; Potency 0.3759 uM

Compound: AC1NWALC
